# abnormal seminal vesicle weight

Organism: Mus musculus (genes given as human orthologs)
Source: Harmonizome dataset MPO Gene-Phenotype Associations
Set type: phenotype
Association: gene-phenotype associations from phenotyping studies of knockout mice
Measurement: association by various assays depending on phenotype

anomaly in the weight of one or both of the two folded, sac shaped, glands that is a diverticulum of the ductus deferens (Mammalian Phenotype Ontology, MP_0004908)

Genes (30):
CYP19A1, LHCGR, GHR, SULT1E1, AHR, BCL2L2, PTH2, MARK2, CDKN1A, FSHR, BCO2, PRL, BGLAP, AR, WHRN, AFF4, VIP, LEP, GPRC6A, VGF, STX2, CXCR2, PLAG1, PRLR, CHST8,
NR5A2, KISS1R, AKAP9, PSAP, FKBP4

Link: http://www.informatics.jax.org/searches/Phat.cgi?id=MP:0004908
